Organism: Danio rerio
Source: Alliance of Genome Resources disease annotations
Evidence codes: IEA electronic annotation

Associated genes (1):
- atxn7l1 (ataxin 7 like 1): implicated via orthology, IEA based on SGF73 (Sce)

Disease: spinocerebellar ataxia 7
An autosomal dominant cerebellar ataxia that is characterized by ataxia, progressive vision loss, and failure to thrive, has material basis in mutation in the ATXN7 gene.
Identifier: DOID:0050958
Synonyms: ADCA, type II; autosomal dominant cerebellar ataxia, type II; olivopontocerebellar atrophy 3; olivopontocerebellar atrophy III; OPCA3; OPCA III
Parent terms: is a autosomal dominant cerebellar ataxia; is a olivopontocerebellar atrophy
